# snRNA transcription by RNA polymerase II

Organism: Homo sapiens
Source: Harmonizome dataset GO Biological Process Annotations 2025
Set type: biological process
Association: gene-biological process associations from curated gene annotations
Measurement: association by literature curation

Genes (11):
SNAPC5, ZC3H8, ELL, CDK7, ELL3, ICE1, SNAPC4, SNAPC1, ICE2, SNAPC3, ELL2

Link: http://amigo.geneontology.org/amigo/term/GO:0042795
